Gene list: CDH13
Species: Homo sapiens
Database: Enrichr library BioPlex 2017
Set type: proteins that physically interact with the named protein or belong to its complex
Resource: http://bioplex.hms.harvard.edu/

Genes (19):
- AGPAT5 (1-acylglycerol-3-phosphate O-acyltransferase 5)
- ARF5 (ARF GTPase 5)
- CHPT1 (choline phosphotransferase 1)
- DGUOK (deoxyguanosine kinase)
- DNAAF2 (dynein axonemal assembly factor 2)
- DSTYK (dual serine/threonine and tyrosine protein kinase)
- ERMP1 (endoplasmic reticulum metallopeptidase 1)
- GHITM (growth hormone inducible transmembrane protein)
- INSIG1 (insulin induced gene 1)
- NUFIP1 (nuclear FMR1 interacting protein 1)
- PIGU (phosphatidylinositol glycan anchor biosynthesis class U)
- RPL23 (ribosomal protein L23)
- RRAGB (Ras related GTP binding B)
- SEC14L1 (SEC14 like lipid binding 1)
- TMX4 (thioredoxin related transmembrane protein 4)
- TUBB3 (tubulin beta 3 class III)
- TUBB8 (tubulin beta 8 class VIII)
- UQCC1 (ubiquinol-cytochrome c reductase complex assembly factor 1)
- VMP1 (vacuole membrane protein 1)
